pentose-phosphate shunt, oxidative branch
Sus scrofa, Gene Ontology annotations

The branch of the pentose-phosphate shunt which involves the oxidation of glucose 6-P and produces ribulose 5-P, reduced NADP+ and carbon dioxide (CO2).

Identifier: GO:0009051
Synonyms: oxidative branch, pentose pathway; oxidative pentose phosphate pathway; pentose phosphate pathway, oxidative branch; pentose phosphate shunt, oxidative branch; pentose-phosphate pathway, oxidative branch
Parent terms: is a NADPH regeneration; is a carbohydrate derivative metabolic process; part of pentose-phosphate shunt
Aspect: biological process
Evidence codes: IBA biological aspect of ancestor; IEA electronic annotation

Genes annotated directly (4):
- G6PD (glucose-6-phosphate dehydrogenase): involved in, IBA
- H6PD (hexose-6-phosphate dehydrogenase/glucose 1-dehydrogenase): involved in, IBA; IEA
- PGD (phosphogluconate dehydrogenase): involved in, IBA; IEA
- PGLS (6-phosphogluconolactonase): involved in, IBA; IEA
